Organism: Homo sapiens
Source: Harmonizome dataset TargetScan Predicted Nonconserved microRNA Targets
Set type: microRNA
Association: target gene-microRNA associations predicted using nonconserved miRNA seed sequences
Measurement: association by computational motif search

Genes (268):
DYNLT3, KCTD18, ANKRD20A3P, ANKRD20A2P, DHX40, ERICH1, COX7B, MRPL42, MLYCD, HOXA1, ATG12, ANKRD20A1, ANKRD20A4P, CLHC1, UGT2B10, KCNJ15, AGTR2, LEPROT, GABPB2, NGLY1, C6orf120, IL18R1, GABRA6, CCDC125, ZMYND11,
GPCPD1, ENTPD7, SEC23B, DET1, SGK2, AGFG1, GCC2, KCNJ1, DEFA4, IRX2, CLEC12B, SDHD, TMEM216, EDDM3A, PPTC7, LINC03122, C9orf72, SGO1, EDDM3B, NEUROD4, PRKD3, MAGEA9B, ANXA3, SERPIND1, MIA3,
CAV2, B3GNT3, RP9, M1AP, MAGEA9, EPB41L5, GPC4, LRAT, TMEM192, LRP2BP, IGSF1, FUT1, ARHGAP28, TMEM144, MCFD2, CENPQ, CYP4F3, TMEM167A, CDK2, RIGI, WARS2, ZNF277, DLX6, PHTF2, ZNF705D,
SLC5A6, ZFP14, COBLL1, CCPG1, NYAP2, PIWIL1, CPSF6, FNIP1, AREG, DPH6, FAM229B, RPS6KA5, NMNAT2, CAVIN2, PSMD3, GTPBP4, COMMD5, CYB561D2, INF2, ADAMTSL5, RASSF6, PABPN1, NRIP3, DPYSL2, SLC39A8,
KIF1B, ANKFY1, OGN, STXBP4, PTHLH, CYP7B1, GSE1, DAAM1, IYD, TBC1D20, ZNF705A, STOX1, BCL2L2-PABPN1, RBM11, ARHGEF28, DSC3, STRN3, ZPBP2, OPTN, SMPDL3B, PKP1, PIP5KL1, C9orf85, PATE2, GJA3,
KCNIP4, GGCX, USH1C, PCDHA13, CKAP4, PCDHA12, RNF103, PCDHA9, RFX6, PCDHA7, PCDHA8, PRLR, DSP, PCDHA4, PCDHA5, FLT1, KIAA0825, ANGPTL1, SPATA13, PCDHA2, PDE7A, PCDHA3, NEIL1, GFOD1, GALK2,
KRT15, PCDHAC1, PCDHA11, PCSK1, FES, PCDHA6, PCDHAC2, PCDHA1, SDHA, PCDHA10, SPAST, CDC40, ZNF561-AS1, IRAK3, ZNF322, GOLIM4, DHX8, CERS6, HHLA1, BCAP31, CIPC, TRIM58, MAGI2, KANSL2, RDX,
ZNF300, ZBTB33, MYO1H, GPN1, GCNT1, SAMTOR, EFCAB3, ATP11B, NETO2, ELF5, FAM20B, SNX33, ABCC4, ZNF354A, STK3, NEXMIF, FGF5, NLRP3, SHLD2, PIK3C2B, GNPDA1, KIDINS220, AK7, KRT82, DIO1,
GPR52, TOB2, FNDC3B, DSC1, NIPA2, LILRB2, NUP210, PLCXD3, BLTP3A, RASSF10, BLNK, CLIC6, WASHC2C, ADGRG2, TRIP11, SENP6, LGALSL, H2BC21, CYP4B1, JAK2, ARRDC3, ARSB, PEX5L, DRC1, RUFY2,
KRT1, INMT, BTN3A1, RAB5B, PLRG1, KCNS2, CTSC, CARD8, B4GALT4, PRF1, ACTBL2, DCN, MLLT3, ACBD3, HMGN4, ATP8B3, PTPRE, COL4A3, ANAPC7, YPEL1, WNK3, MXI1, CSRNP2, GDAP2, KNOP1,
ZNF460, MRPL34, DNM3, VPS41, ADAMTS3, RNF168, CCDC68, RNF224, MBD4, BOLA3, UTP20, ULBP2, MMRN1, GLYAT, ZNF257, CREB3L3, HMGA2, PIGM

Set: hsa-miR-556-5p
Link: http://www.targetscan.org/cgi-bin/targetscan/vert_70/targetscan.cgi?mirg=hsa-miR-556-5p
